# GOBP_TRNA_PROCESSING

Organism: Homo sapiens
Source: MSigDB 2026.2.Hs, GO biological process

tRNA processing

Members (134):
- AARS1 (alanyl-tRNA synthetase 1)
- ADAT1 (adenosine deaminase tRNA specific 1)
- ADAT2 (adenosine deaminase tRNA specific 2)
- ADAT3 (adenosine deaminase tRNA specific 3)
- AKT1 (AKT serine/threonine kinase 1)
- ALKBH1 (alkB homolog 1, histone H2A dioxygenase)
- ALKBH8 (alkB homolog 8, tRNA methyltransferase)
- ANGEL2 (angel homolog 2)
- ANKRD16 (ankyrin repeat domain 16)
- BCDIN3D (BCDIN3 domain containing RNA methyltransferase)
- CDK5RAP1 (CDK5RAP1 mitochondrial tRNA methylthiotransferase)
- CDKAL1 (CDKAL1 threonylcarbamoyladenosine tRNA methylthiotransferase)
- CLP1 (cleavage factor polyribonucleotide kinase subunit 1)
- CTU1 (cytosolic thiouridylase subunit 1)
- CTU2 (cytosolic thiouridylase subunit 2)
- DALRD3 (DALR anticodon binding domain containing 3)
- DDX1 (DEAD-box helicase 1)
- DPH3 (diphthamide biosynthesis 3)
- DTWD1 (DTW motif tRNA-uridine aminocarboxypropyltransferase 1)
- DTWD2 (DTW motif tRNA-uridine aminocarboxypropyltransferase 2)
- DUS1L (dihydrouridine synthase 1 like)
- DUS2 (dihydrouridine synthase 2)
- DUS3L (dihydrouridine synthase 3 like)
- DUS4L (dihydrouridine synthase 4 like)
- ELAC1 (elaC ribonuclease Z 1)
- ELAC2 (elaC ribonuclease Z 2)
- ELP1 (elongator acetyltransferase complex subunit 1)
- ELP2 (elongator acetyltransferase complex subunit 2)
- ELP3 (elongator acetyltransferase complex subunit 3)
- ELP4 (elongator acetyltransferase complex subunit 4)
- ELP5 (elongator acetyltransferase complex subunit 5)
- ELP6 (elongator acetyltransferase complex subunit 6)
- FARS2 (phenylalanyl-tRNA synthetase 2, mitochondrial)
- FTSJ1 (FtsJ RNA 2'-O-methyltransferase 1)
- GON7 (GON7 subunit of KEOPS complex)
- GTPBP3 (GTP binding protein 3, mitochondrial)
- HSD17B10 (hydroxysteroid 17-beta dehydrogenase 10)
- KARS1 (lysyl-tRNA synthetase 1)
- KTI12 (KTI12 chromatin associated homolog)
- LCMT2 (leucine carboxyl methyltransferase 2)
- METTL1 (methyltransferase 1, tRNA methylguanosine)
- METTL2A (methyltransferase 2A, tRNA N3-cytidine)
- METTL2B (methyltransferase 2B, tRNA N3-cytidine)
- METTL6 (methyltransferase 6, tRNA N3-cytidine)
- METTL8 (methyltransferase 8, tRNA N3-cytidine)
- MOCS3 (molybdenum cofactor synthesis 3)
- MPST (mercaptopyruvate sulfurtransferase)
- MTFMT (mitochondrial methionyl-tRNA formyltransferase)
- MTO1 (mitochondrial tRNA translation optimization 1)
- NAT10 (N-acetyltransferase 10)
- NSUN2 (NOP2/Sun RNA methyltransferase 2)
- NSUN3 (NOP2/Sun RNA methyltransferase 3)
- NSUN6 (NOP2/Sun RNA methyltransferase 6)
- OSGEP (O-sialoglycoprotein endopeptidase)
- OSGEPL1 (O-sialoglycoprotein endopeptidase like 1)
- POP1 (POP1 ribonuclease P/MRP subunit)
- POP4 (POP4 ribonuclease P/MRP subunit)
- POP5 (POP5 ribonuclease P/MRP subunit)
- POP7 (POP7 ribonuclease P/MRP subunit)
- PRORP (protein only RNase P catalytic subunit)
- PTCD1 (pentatricopeptide repeat domain 1)
- PUS1 (pseudouridine synthase 1)
- PUS10 (pseudouridine synthase 10)
- PUS3 (pseudouridine synthase 3)
- PUS7 (pseudouridine synthase 7)
- PUSL1 (pseudouridine synthase like 1)
- PYROXD1 (pyridine nucleotide-disulphide oxidoreductase domain 1)
- QNG1 (Q-nucleotide N-glycosylase 1)
- QTGAL (queuosine-tRNA galactosyltransferase)
- QTMAN (queuosine-tRNA mannosyltransferase)
- QTRT1 (queuine tRNA-ribosyltransferase catalytic subunit 1)
- QTRT2 (queuine tRNA-ribosyltransferase accessory subunit 2)
- RPP14 (ribonuclease P/MRP subunit p14)
- RPP21 (ribonuclease P subunit p21)
- RPP25 (ribonuclease P/MRP subunit p25)
- RPP25L (ribonuclease P/MRP subunit p25 like)
- RPP30 (ribonuclease P/MRP subunit p30)
- RPP38 (ribonuclease P/MRP subunit p38)
- RPP40 (ribonuclease P/MRP subunit p40)
- RPPH1 (ribonuclease P RNA component H1)
- RPUSD1 (RNA pseudouridine synthase domain containing 1)
- RPUSD2 (RNA pseudouridine synthase domain containing 2)
- RPUSD4 (RNA pseudouridine synthase D4)
- RTCB (RNA 2',3'-cyclic phosphate and 5'-OH ligase)
- RTRAF (RNA transcription, translation and transport factor)
- SARS1 (seryl-tRNA synthetase 1)
- SEPSECS (Sep (O-phosphoserine) tRNA:Sec (selenocysteine) tRNA synthase)
- SLC35F2 (solute carrier family 35 member F2)
- SSB (small RNA binding exonuclease protection factor La)
- TARBP1 (tRNA guanosine 2 -O-methyltransferase TARBP1)
- THADA (THADA armadillo repeat containing)
- THG1L (tRNA-histidine guanylyltransferase 1 like)
- THUMPD1 (THUMP domain 1 NAT10 acetyltransferase adaptor)
- THUMPD2 (THUMP domain 2 tRNA and snRNA guanosine methyltransferase)
- THUMPD3 (THUMP domain 3 tRNA guanosine methyltransferase)
- TPRKB (TP53RK binding protein)
- TRDMT1 (tRNA aspartic acid methyltransferase 1)
- TRIT1 (tRNA isopentenyltransferase 1)
- TRMO (tRNA methyltransferase O)
- TRMT1 (tRNA methyltransferase 1)
- TRMT10A (tRNA methyltransferase 10A)
- TRMT10B (tRNA methyltransferase 10B)
- TRMT10C (tRNA methyltransferase 10C, mitochondrial RNase P subunit)
- TRMT112 (tRNA methyltransferase activator subunit 11-2)
- TRMT13 (tRNA methyltransferase 13)
- TRMT1L (tRNA methyltransferase 1L)
- TRMT44 (tRNA methyltransferase 44 homolog)
- TRMT5 (tRNA methyltransferase 5)
- TRMT6 (tRNA methyltransferase 6 non-catalytic subunit)
- TRMT61A (tRNA methyltransferase 61A)
- TRMT61B (tRNA methyltransferase 61B)
- TRMT9B (tRNA methyltransferase 9B (putative))
- TRMU (tRNA mitochondrial 2-thiouridylase)
- TRNT1 (tRNA nucleotidyl transferase 1)
- TRPT1 (tRNA phosphotransferase 1)
- TRUB1 (TruB pseudouridine synthase family member 1)
- TRUB2 (TruB pseudouridine synthase family member 2)
- TSEN15 (tRNA splicing endonuclease subunit 15)
- TSEN2 (tRNA splicing endonuclease subunit 2)
- TSEN34 (tRNA splicing endonuclease subunit 34)
- TSEN54 (tRNA splicing endonuclease subunit 54)
- TSLIG1 (tRNA splicing ligase complex subunit 1)
- TSLIG2 (tRNA splicing ligase complex subunit 2)
- TSLIG3A (tRNA splicing ligase complex subunit 3A)
- TSLIG3B (tRNA splicing ligase complex subunit 3B)
- TYW1 (tRNA-yW synthesizing protein 1 homolog)
- TYW1B (tRNA-yW synthesizing protein 1 homolog B)
- TYW2 (tRNA wybutosine-synthesizing protein 2)
- TYW3 (tRNA-yW synthesizing protein 3 homolog)
- TYW5 (tRNA-yW synthesizing protein 5)
- URM1 (ubiquitin related modifier 1)
- WDR4 (WDR4 tRNA N7-guanosine methyltransferase non-catalytic subunit)
- WDR6 (WD repeat domain 6)
- YRDC (yrdC N6-threonylcarbamoyltransferase domain containing)

Exact source: GO:0008033
